# pronephric field specification

Organism: Rattus norvegicus
Source: Gene Ontology annotations
Aspect: biological process
Evidence codes: IEA electronic annotation; ISO sequence orthology; ISS sequence or structural similarity

The process in which regions of the embryo are delineated into the area in which the pronephric kidney will develop.

Genes annotated directly (2):
- Pax2 (paired box 2): involved in, ISO
- Pax8 (paired box 8): involved in, ISS; IEA; ISO

Identifier: GO:0039003
Synonyms: pronephric kidney field specification
Parent terms: is a kidney field specification; part of pronephros development
